Organism: Mus musculus
Source: MSigDB 2026.2.Mm, Mammalian Phenotype Ontology

Members (13):
- Bsn (bassoon)
- Chd7 (chromodomain helicase DNA binding protein 7)
- Emx2 (empty spiracles homeobox 2)
- Eps8l2 (EPS8-like 2)
- Grxcr1 (glutaredoxin, cysteine rich 1)
- Mir96 (microRNA 96)
- Nfkb1 (nuclear factor of kappa light polypeptide gene enhancer in B cells 1, p105)
- Otos (otospiralin)
- Slc26a5 (solute carrier family 26, member 5)
- Sox2 (SRY (sex determining region Y)-box 2)
- Tecta (tectorin alpha)
- Tectb (tectorin beta)
- Tfap2a (transcription factor AP-2, alpha)

Gene set: MP_DECREASED_COCHLEAR_NERVE_COMPOUND_ACTION_POTENTIAL
reduction of the combined potentials resulting from activation of the auditory division of the eighth cranial nerve
Exact source: MP:0004417
